# KLF6 (KLF transcription factor 6) (part 2 of 5)

Organism: Homo sapiens
Source: GTRD 20.06
Method: at least one ChIP-seq meta-cluster of the factor in the promoter, -1000 to +100 bp from the transcription start site

Bound genes, continued:
CRADD, CRAMP1, CRAT, CRBN, CRCP, CREB1, CREB3, CREB3L1, CREB3L2, CREB3L4, CREBBP, CREBL2, CREBRF, CREBZF, CREG1, CREG2, CRELD1, CRELD2, CREM, CRHR1, CRIM1, CRIM1-DT, CRIP1, CRIP2, CRIPT,
CRIPTO, CRISPLD2, CRK, CRKL, CRLF2, CRLF3, CRLS1, CRNKL1, CROCC, CROCCP2, CROCCP3, CROT, CRPPA-AS1, CRTAP, CRTC1, CRTC2, CRTC3, CRTC3-AS1, CRY1, CRY2, CRYBB2P1, CRYBG3, CRYGC, CRYM, CRYZ,
CRYZL1, CRYZL2P, CRYZL2P-SEC16B, CS, CSAD, CSE1L-DT, CSF1, CSGALNACT2, CSGALNACT2-DT, CSK, CSKMT, CSMD3, CSNK1A1, CSNK1D, CSNK1E, CSNK1G1, CSNK1G2, CSNK1G3, CSNK2A1, CSNK2A2, CSNK2B, CSPP1, CSRNP1, CSRNP2, CSRP1,
CSRP1-AS1, CST9, CSTB, CSTF1, CSTF2T, CSTF3, CSTF3-DT, CSTPP1, CT62, CT66, CTBP1, CTBP1-DT, CTBP2, CTC1, CTCF, CTDNEP1, CTDP1, CTDSP1, CTDSP2, CTDSPL2, CTF1, CTH, CTHRC1, CTIF, CTNNA1,
CTNNA1-AS1, CTNNAL1, CTNNB1, CTNNBIP1, CTNNBL1, CTNND1, CTNS, CTPS1, CTR9, CTSA, CTSB, CTSC, CTSD, CTSH, CTSV, CTTN, CTTNBP2, CTTNBP2NL, CTU1, CTU2, CTXN2, CUEDC1, CUEDC2, CUL2, CUL3,
CUL4A, CUL4B, CUL5, CUL7, CUL9, CUTA, CUTALP, CUTC, CUX1, CWC15, CWC25, CWC27, CWF19L1, CX3CL1, CXCL12, CXCL2, CXCL3, CXCL6, CXorf38, CXorf58, CXXC1, CXXC4, CXXC5, CXXC5-AS1, CYB561,
CYB561A3, CYB561D1, CYB561D2, CYB5A, CYB5B, CYB5D1, CYB5D2, CYB5R1, CYB5R3, CYB5R4, CYB5R5, CYBA, CYBC1, CYC1, CYCS, CYFIP1, CYFIP2, CYGB, CYLD, CYP11A1, CYP19A1, CYP1A1, CYP20A1, CYP24A1, CYP2E1,
CYP2J2, CYP2R1, CYP2U1, CYP3A4, CYP3A43, CYP46A1, CYP4F11, CYP4F12, CYP4F3, CYP4V2, CYP51A1, CYP51A1-AS1, CYREN, CYRIB, CYSRT1, CYSTM1, CYTH1, CYTH2, CYTH4, CZIB, CZIB-DT, D2HGDH, DAAM1, DAB1, DAB2,
DAB2IP, DACT3, DACT3-AS1, DAD1, DAG1, DAGLA, DAGLB, DALRD3, DANCR, DAP, DAP-DT, DAP3, DAPK1, DAPK2, DAPK3, DAPP1, DARS1-AS1, DAW1, DAXX, DAZAP1, DAZAP2, DBF4, DBF4B, DBI, DBIL5P,
DBN1, DBNDD1, DBNDD2, DBNL, DBP, DBR1, DBT, DCAF11, DCAF12, DCAF13, DCAF15, DCAF16, DCAF17, DCAF4, DCAF5, DCAF6, DCAF7, DCAF8, DCAKD, DCBLD1, DCBLD2, DCC, DCDC2, DCHS2, DCK,
DCLRE1A, DCLRE1B, DCLRE1C, DCP1A, DCP1B, DCP2, DCPH1, DCPS, DCTD, DCTN1, DCTN2, DCTN4, DCTN5, DCTN6, DCTN6-DT, DCTPP1, DCUN1D1, DCUN1D2, DCUN1D3, DCUN1D4, DCUN1D5, DCXR, DCXR-DT, DDA1, DDAH2,
DDB1, DDB2, DDC, DDHD1, DDHD1-DT, DDHD2, DDI2, DDIAS, DDIT4, DDIT4-AS1, DDN, DDOST, DDR1, DDRGK1, DDX1, DDX11, DDX11-AS1, DDX11L10, DDX11L5, DDX17, DDX18, DDX19A, DDX19A-DT, DDX19B, DDX21,
DDX23, DDX24, DDX25, DDX27, DDX31, DDX39A, DDX39B, DDX39B-AS1, DDX3X, DDX41, DDX42, DDX43, DDX46, DDX47, DDX49, DDX5, DDX50, DDX51, DDX52, DDX54, DDX55, DDX56, DDX59, DDX6, DDX60,
DDX60L, DEAF1, DECR1, DECR2, DEDD, DEDD2, DEF6, DEGS1, DEK, DELE1, DEMA1, DENND10, DENND1A, DENND1B, DENND2B, DENND2D, DENND3, DENND3-AS1, DENND4A, DENND4B, DENND4C, DENND5A, DENND5B-AS1, DENND6A, DENND6A-DT,
DENND6B, DENR, DEPDC1, DEPDC1-AS1, DEPDC1B, DEPDC4, DEPDC5, DEPDC7, DEPP1, DEPTOR, DERA, DERL1, DERL2, DERL3, DESI1, DESI2, DET1, DEXI, DFFA, DFFB, DGAT1, DGAT2, DGAT2-DT, DGCR2, DGCR6L,
DGCR8, DGKA, DGKD, DGKE, DGKQ, DGKZ, DGLUCY, DGUOK, DGUOK-AS1, DHCR24, DHCR7, DHCR7-DT, DHDDS, DHFR, DHFR2, DHODH, DHPS, DHRS1, DHRS11, DHRS12, DHRS13, DHRS2, DHRS3, DHRS4, DHRS4-AS1,
DHRS4L1, DHRS4L2, DHRS7, DHTKD1, DHX15, DHX16, DHX29, DHX30, DHX32, DHX33, DHX34, DHX35, DHX36, DHX37, DHX38, DHX40, DHX58, DHX8, DHX9, DIABLO, DIAPH1, DIAPH1-AS1, DIAPH2, DIAPH3, DICER1,
DICER1-AS1, DIDO1, DIMT1, DIP2A, DIP2B, DIP2C, DIP2C-AS1, DIPK1A, DIPK2A, DIS3, DIS3L, DIS3L-AS1, DIS3L2, DISP3, DIXDC1, DKC1, DKK1, DLAT, DLC1, DLD, DLEU2, DLG1, DLG1-AS1, DLG2, DLG3,
DLG4, DLG5, DLGAP1-AS6, DLGAP4, DLGAP4-AS1, DLK2, DLL1, DLL3, DLX1, DLX2, DLX2-DT, DLX4, DLX6, DMAC2, DMAC2L, DMAP1, DMGDH, DMKN, DMPK, DMRTA1, DMTF1-AS1, DMTN, DMWD, DMXL1, DMXL2,
DNA2, DNAAF1, DNAAF10, DNAAF11, DNAAF19, DNAAF3, DNAAF4, DNAAF4-CCPG1, DNAAF5, DNAAF6, DNAAF8, DNAAF9, DNAH1, DNAH10, DNAH11, DNAH14, DNAH2, DNAI1, DNAI4, DNAI7, DNAJA1, DNAJA2, DNAJA2-DT, DNAJA3, DNAJA4,
DNAJA4-DT, DNAJB1, DNAJB11, DNAJB12, DNAJB13, DNAJB14, DNAJB2, DNAJB4, DNAJB5, DNAJB6, DNAJB9, DNAJC1, DNAJC10, DNAJC11, DNAJC12, DNAJC13, DNAJC14, DNAJC15, DNAJC16, DNAJC17, DNAJC18, DNAJC19, DNAJC2, DNAJC25, DNAJC25-GNG10,
DNAJC27, DNAJC27-AS1, DNAJC28, DNAJC3, DNAJC3-DT, DNAJC30, DNAJC4, DNAJC5, DNAJC6, DNAJC7, DNAJC8, DNAJC9-AS1, DNAL4, DNASE1, DNASE1L1, DNER, DNLZ, DNM1, DNM1L, DNM2, DNMBP, DNMBP-AS1, DNMT1, DNMT3A, DNMT3B,
DNPEP, DNPEP-AS1, DNPH1, DNTTIP1, DNTTIP2, DOC2A, DOCK1, DOCK4, DOCK6, DOCK7, DOCK7-DT, DOCK9, DOHH, DOK1, DOK4, DOK7, DOLK, DONSON, DOP1A, DOP1B, DORIP1, DOT1L, DPAGT1, DPCD, DPF1,
DPF3, DPH1, DPH2, DPH3, DPH5, DPH5-DT, DPH6, DPH6-DT, DPH7, DPM1, DPM2, DPM3, DPP3, DPP7, DPP8, DPP9, DPY19L1, DPY19L2, DPY19L2P3, DPY19L3, DPY19L3-DT, DPY19L4, DPY30, DPYD, DPYSL2,
DPYSL3, DR1, DRAM1, DRAM2, DRAP1, DRC10, DRC3, DRC4, DRC8, DRC9, DRD3, DRG1, DRG2, DROSHA, DSC2, DSCAML1, DSCC1, DSE, DSG2, DSN1, DSP, DSP-AS1, DST, DSTN, DSTYK,
DTD1, DTD2, DTL, DTNA, DTNB, DTWD1, DTWD2, DTX3, DTX3L, DTX4, DTYMK, DUS1L, DUS2, DUS3L, DUS4L, DUSP1, DUSP10, DUSP11, DUSP14, DUSP16, DUSP18, DUSP19, DUSP22, DUSP28, DUSP3,
DUSP5, DUSP6, DUSP7, DUSP8, DUSP9, DUT, DUT-AS1, DVL1, DVL2, DVL3, DXO, DYM, DYNC1H1, DYNC1I1, DYNC1I2, DYNC1LI1, DYNC1LI2, DYNC1LI2-DT, DYNC2H1, DYNC2I1, DYNC2I2, DYNC2LI1, DYNLL1, DYNLRB1, DYNLRB2,
DYNLT1, DYNLT2, DYNLT2B, DYNLT3, DYNLT4, DYRK1A, DYRK1B, DYRK2, DYRK3, DYRK4, DYSF, DZANK1, DZIP1, DZIP1L, DZIP3, E2F1, E2F2, E2F3, E2F4, E2F5, E2F6, E2F8, E4F1, EAF1, EAF2,
EAPP, EARS2, EBAG9, EBF4, EBLN3P, EBNA1BP2, EBPL, ECD, ECE1, ECE2, ECH1, ECHDC1, ECHDC2, ECI1, ECI2, ECI2-DT, ECPAS, ECSIT, ECT2, ECT2L, EDARADD, EDC3, EDC4, EDEM1, EDEM3,
EDF1, EDIL3, EDIL3-DT, EDN1, EDRF1, EDRF1-DT, EEA1, EED, EEF1A1, EEF1A1P23, EEF1A1P25, EEF1AKMT2, EEF1AKMT3, EEF1B2, EEF1D, EEF1E1, EEF1G, EEF2, EEF2K, EEF2KMT, EEFSEC, EEIG1, EEIG2, EEPD1, EFCAB10,
EFCAB11, EFCAB13, EFCAB14, EFCAB5, EFCAB7, EFEMP2, EFHB, EFHC1, EFHD1, EFHD2, EFL1, EFNA1, EFNA3, EFNA5, EFNB1, EFR3A, EFR3B, EFTUD2, EGFLAM-AS5, EGILA, EGLN1, EGLN2, EGLN3, EGR1, EHBP1,
EHD1, EHD2, EHD4, EHHADH, EHMT1, EHMT2, EI24, EID1, EIF1, EIF1AD, EIF1AX, EIF1B, EIF2A, EIF2AK1, EIF2AK3, EIF2AK3-DT, EIF2AK4, EIF2B1, EIF2B2, EIF2B3, EIF2B4, EIF2B5, EIF2D, EIF2S1, EIF2S2,
EIF2S3, EIF3A, EIF3B, EIF3D, EIF3E, EIF3F, EIF3G, EIF3H, EIF3I, EIF3J, EIF3J-DT, EIF3L, EIF3M, EIF4A1, EIF4A2, EIF4A3, EIF4B, EIF4E, EIF4E2, EIF4EBP1, EIF4EBP2, EIF4EBP3, EIF4ENIF1, EIF4G1, EIF4G2,
EIF4G3, EIF4H, EIF5, EIF5A, EIF5A2, EIF5B, EIF6, EIPR1, ELAC1, ELAC2, ELAPOR1, ELAVL1, ELF1, ELF2, ELF3, ELFN1-AS1, ELK1, ELK4, ELL, ELL2, ELL3, ELMO2, ELMOD2, ELMOD3, ELN,
ELN-AS1, ELOA, ELOA-AS1, ELOB, ELOC, ELOF1, ELOVL1, ELOVL2, ELOVL2-AS1, ELOVL3, ELOVL5, ELOVL6, ELOVL7, ELP1, ELP2, ELP3, ELP5, ELP6, EMBP1, EMC1, EMC1-AS1, EMC2, EMC3, EMC4, EMC6,
EMC7, EMC8, EMC9, EMD, EME1, EME2, EMG1, EMG1-1, EMILIN2, EML1, EML2, EML2-AS1, EML3, EML4, EML4-AS1, EMP1, EMP3, EMSY, EMSY-DT, EMX1, ENAH, ENC1, ENDOD1, ENDOG, ENDOV,
ENGASE, ENKD1, ENKUR, ENO1, ENO1-AS1, ENO2, ENO3, ENO4, ENOPH1, ENOSF1, ENPP3, ENSA, ENSG00000004866, ENSG00000063587, ENSG00000064489, ENSG00000100101, ENSG00000105793, ENSG00000111671, ENSG00000111780, ENSG00000111850, ENSG00000115239, ENSG00000116957, ENSG00000119812, ENSG00000120341, ENSG00000120709,
ENSG00000124224, ENSG00000124593, ENSG00000126861, ENSG00000130703, ENSG00000133961, ENSG00000139323, ENSG00000140650, ENSG00000141858, ENSG00000141979, ENSG00000142539, ENSG00000144455, ENSG00000145979, ENSG00000148362, ENSG00000151067, ENSG00000151327, ENSG00000151611, ENSG00000152926, ENSG00000154874, ENSG00000156273, ENSG00000158169, ENSG00000159216, ENSG00000159239, ENSG00000163156, ENSG00000163602, ENSG00000164053,
ENSG00000164616, ENSG00000165121, ENSG00000166272, ENSG00000166848, ENSG00000167774, ENSG00000167807, ENSG00000168852, ENSG00000169084, ENSG00000169093, ENSG00000170919, ENSG00000171570, ENSG00000172014, ENSG00000173366, ENSG00000174840, ENSG00000176124, ENSG00000176222, ENSG00000176700, ENSG00000176912, ENSG00000176933, ENSG00000177337, ENSG00000177738, ENSG00000178636, ENSG00000178882, ENSG00000179038, ENSG00000179362,
ENSG00000180071, ENSG00000180385, ENSG00000181135, ENSG00000181222, ENSG00000181741, ENSG00000182057, ENSG00000182621, ENSG00000183514, ENSG00000183674, ENSG00000184012, ENSG00000184220, ENSG00000186184, ENSG00000186301, ENSG00000186369, ENSG00000186448, ENSG00000186854, ENSG00000188002, ENSG00000188185, ENSG00000188223, ENSG00000188365, ENSG00000196096, ENSG00000196295, ENSG00000196605, ENSG00000196741, ENSG00000196826,
ENSG00000196951, ENSG00000197099, ENSG00000197182, ENSG00000197536, ENSG00000197912, ENSG00000198106, ENSG00000198211, ENSG00000198948, ENSG00000200084, ENSG00000202360, ENSG00000203321, ENSG00000203497, ENSG00000203546, ENSG00000203706, ENSG00000203709, ENSG00000203761, ENSG00000203804, ENSG00000204060, ENSG00000204709, ENSG00000204860, ENSG00000205361, ENSG00000205534, ENSG00000205622, ENSG00000206120, ENSG00000206417,
ENSG00000206828, ENSG00000212127, ENSG00000212978, ENSG00000213160, ENSG00000213204, ENSG00000213228, ENSG00000213297, ENSG00000213310, ENSG00000213888, ENSG00000213904, ENSG00000214189, ENSG00000214192, ENSG00000214265, ENSG00000214347, ENSG00000214439, ENSG00000214559, ENSG00000214646, ENSG00000214796, ENSG00000214875, ENSG00000214900, ENSG00000215006, ENSG00000215154, ENSG00000215177, ENSG00000215296, ENSG00000215440,
ENSG00000215447, ENSG00000215464, ENSG00000215483, ENSG00000215790, ENSG00000215838, ENSG00000215878, ENSG00000216775, ENSG00000217094, ENSG00000217801, ENSG00000218617, ENSG00000219993, ENSG00000220347, ENSG00000220804, ENSG00000221990, ENSG00000223396, ENSG00000223398, ENSG00000223473, ENSG00000223475, ENSG00000223478, ENSG00000223503, ENSG00000223508, ENSG00000223546, ENSG00000223635, ENSG00000223653, ENSG00000223725,
ENSG00000223734, ENSG00000223745, ENSG00000223768, ENSG00000223797, ENSG00000223799, ENSG00000223813, ENSG00000224032, ENSG00000224043, ENSG00000224063, ENSG00000224066, ENSG00000224086, ENSG00000224093, ENSG00000224157, ENSG00000224277, ENSG00000224311, ENSG00000224367, ENSG00000224441, ENSG00000224467, ENSG00000224497, ENSG00000224505, ENSG00000224579, ENSG00000224616, ENSG00000224647, ENSG00000224680, ENSG00000224786,
ENSG00000224897, ENSG00000224916, ENSG00000225138, ENSG00000225205, ENSG00000225264, ENSG00000225302, ENSG00000225407, ENSG00000225442, ENSG00000225446, ENSG00000225506, ENSG00000225511, ENSG00000225513, ENSG00000225640, ENSG00000225650, ENSG00000225727, ENSG00000225806, ENSG00000225880, ENSG00000225931, ENSG00000225969, ENSG00000225975, ENSG00000225978, ENSG00000225979, ENSG00000225981, ENSG00000226005, ENSG00000226200,
ENSG00000226242, ENSG00000226314, ENSG00000226355, ENSG00000226386, ENSG00000226419, ENSG00000226465, ENSG00000226472, ENSG00000226580, ENSG00000226756, ENSG00000226767, ENSG00000226803, ENSG00000226853, ENSG00000226856, ENSG00000226900, ENSG00000226912, ENSG00000226944, ENSG00000227014, ENSG00000227036, ENSG00000227038, ENSG00000227110, ENSG00000227262, ENSG00000227295, ENSG00000227406, ENSG00000227438, ENSG00000227482,
ENSG00000227492, ENSG00000227540, ENSG00000227543, ENSG00000227589, ENSG00000227634, ENSG00000227671, ENSG00000227702, ENSG00000227766, ENSG00000227775, ENSG00000227790, ENSG00000227803, ENSG00000227959, ENSG00000228043, ENSG00000228144, ENSG00000228175, ENSG00000228201, ENSG00000228262, ENSG00000228265, ENSG00000228274, ENSG00000228288, ENSG00000228293, ENSG00000228323, ENSG00000228327, ENSG00000228350, ENSG00000228393,
ENSG00000228432, ENSG00000228485, ENSG00000228616, ENSG00000228624, ENSG00000228639, ENSG00000228782, ENSG00000228791, ENSG00000228801, ENSG00000228816, ENSG00000228839, ENSG00000228903, ENSG00000228917, ENSG00000228933, ENSG00000229143, ENSG00000229155, ENSG00000229167, ENSG00000229291, ENSG00000229334, ENSG00000229388, ENSG00000229498, ENSG00000229539, ENSG00000229582, ENSG00000229666, ENSG00000229672, ENSG00000229766,
ENSG00000229862, ENSG00000229931, ENSG00000229947, ENSG00000230021, ENSG00000230084, ENSG00000230091, ENSG00000230124, ENSG00000230185, ENSG00000230310, ENSG00000230337, ENSG00000230385, ENSG00000230415, ENSG00000230438, ENSG00000230530, ENSG00000230555, ENSG00000230641, ENSG00000230658, ENSG00000230695, ENSG00000230955, ENSG00000231113, ENSG00000231154, ENSG00000231160, ENSG00000231170, ENSG00000231187, ENSG00000231188,
ENSG00000231294, ENSG00000231304, ENSG00000231441, ENSG00000231468, ENSG00000231566, ENSG00000231703, ENSG00000231707, ENSG00000231770, ENSG00000231793, ENSG00000231802, ENSG00000231840, ENSG00000231856, ENSG00000231881, ENSG00000231920, ENSG00000231991, ENSG00000232065, ENSG00000232098, ENSG00000232104, ENSG00000232202, ENSG00000232298, ENSG00000232334, ENSG00000232412, ENSG00000232480, ENSG00000232725, ENSG00000232807,
ENSG00000232874, ENSG00000232909, ENSG00000232912, ENSG00000233008, ENSG00000233038, ENSG00000233058, ENSG00000233070, ENSG00000233098, ENSG00000233117, ENSG00000233203, ENSG00000233246, ENSG00000233396, ENSG00000233483, ENSG00000233491, ENSG00000233509, ENSG00000233613, ENSG00000233720, ENSG00000233780, ENSG00000233797, ENSG00000233806, ENSG00000233825, ENSG00000233871, ENSG00000233937, ENSG00000234062, ENSG00000234076,
ENSG00000234193, ENSG00000234233, ENSG00000234336, ENSG00000234350, ENSG00000234494, ENSG00000234509, ENSG00000234678, ENSG00000234680, ENSG00000234685, ENSG00000234688, ENSG00000234690, ENSG00000234695, ENSG00000234784, ENSG00000235010, ENSG00000235020, ENSG00000235042, ENSG00000235084, ENSG00000235159, ENSG00000235189, ENSG00000235214, ENSG00000235354, ENSG00000235494, ENSG00000235501, ENSG00000235663, ENSG00000235790,
ENSG00000235848, ENSG00000235910, ENSG00000235944, ENSG00000236021, ENSG00000236054, ENSG00000236153, ENSG00000236200, ENSG00000236269, ENSG00000236307, ENSG00000236352, ENSG00000236514, ENSG00000236519, ENSG00000236527, ENSG00000236591, ENSG00000236617, ENSG00000236677, ENSG00000236816, ENSG00000237021, ENSG00000237166, ENSG00000237276, ENSG00000237301, ENSG00000237352, ENSG00000237436, ENSG00000237601, ENSG00000237637,
ENSG00000237646, ENSG00000237753, ENSG00000237854, ENSG00000237879, ENSG00000237945, ENSG00000238045, ENSG00000238048, ENSG00000238058, ENSG00000238123, ENSG00000238150, ENSG00000238221, ENSG00000238266, ENSG00000238268, ENSG00000238279, ENSG00000238287, ENSG00000238290, ENSG00000238344, ENSG00000239112, ENSG00000239332, ENSG00000239445, ENSG00000239523, ENSG00000239569, ENSG00000239804, ENSG00000239944, ENSG00000239969,
ENSG00000239985, ENSG00000240006, ENSG00000240050, ENSG00000240063, ENSG00000240338, ENSG00000240429, ENSG00000240524, ENSG00000240634, ENSG00000240875, ENSG00000241146, ENSG00000242073, ENSG00000242198, ENSG00000242242, ENSG00000242262, ENSG00000242337, ENSG00000243024, ENSG00000243225, ENSG00000243479, ENSG00000244036, ENSG00000244167, ENSG00000244255, ENSG00000244265, ENSG00000244300, ENSG00000244513, ENSG00000244573,
ENSG00000244619, ENSG00000244627, ENSG00000244649, ENSG00000244668, ENSG00000244879, ENSG00000245059, ENSG00000245281, ENSG00000245322, ENSG00000245330, ENSG00000245468, ENSG00000245552, ENSG00000245750, ENSG00000245768, ENSG00000245904, ENSG00000245910, ENSG00000245958, ENSG00000246250, ENSG00000246263, ENSG00000246323, ENSG00000246560, ENSG00000246889, ENSG00000247199, ENSG00000247324, ENSG00000247735, ENSG00000247844,
ENSG00000248050, ENSG00000248092, ENSG00000248101, ENSG00000248121, ENSG00000248278, ENSG00000248334, ENSG00000248587, ENSG00000248740, ENSG00000248821, ENSG00000248840, ENSG00000248881, ENSG00000248925, ENSG00000248926, ENSG00000248996, ENSG00000249085, ENSG00000249141, ENSG00000249240, ENSG00000249249, ENSG00000249494, ENSG00000249540, ENSG00000249572, ENSG00000249673, ENSG00000249679, ENSG00000249738, ENSG00000249740,
ENSG00000249846, ENSG00000249898, ENSG00000249967, ENSG00000250048, ENSG00000250061, ENSG00000250222, ENSG00000250264, ENSG00000250299, ENSG00000250349, ENSG00000250362, ENSG00000250592, ENSG00000250600, ENSG00000250622, ENSG00000250634, ENSG00000250644, ENSG00000250770, ENSG00000250938, ENSG00000250999, ENSG00000251015, ENSG00000251131, ENSG00000251151, ENSG00000251161, ENSG00000251279, ENSG00000251298, ENSG00000251357,
ENSG00000251396, ENSG00000251435, ENSG00000251445, ENSG00000251450, ENSG00000251461, ENSG00000251484, ENSG00000251569, ENSG00000251685, ENSG00000252192, ENSG00000252211, ENSG00000252410, ENSG00000253133, ENSG00000253172, ENSG00000253196, ENSG00000253257, ENSG00000253271, ENSG00000253320, ENSG00000253379, ENSG00000253390, ENSG00000253395, ENSG00000253477, ENSG00000253549, ENSG00000253552, ENSG00000253603, ENSG00000253618,
ENSG00000253667, ENSG00000253669, ENSG00000253695, ENSG00000253720, ENSG00000253882, ENSG00000253893, ENSG00000253917, ENSG00000253968, ENSG00000254010, ENSG00000254027, ENSG00000254042, ENSG00000254363, ENSG00000254483, ENSG00000254554, ENSG00000254610, ENSG00000254635, ENSG00000254638, ENSG00000254670, ENSG00000254678, ENSG00000254692, ENSG00000254699, ENSG00000254732, ENSG00000254762, ENSG00000254791, ENSG00000254842,
ENSG00000254854, ENSG00000254860, ENSG00000254929, ENSG00000255007, ENSG00000255045, ENSG00000255073, ENSG00000255094, ENSG00000255104, ENSG00000255121, ENSG00000255136, ENSG00000255139, ENSG00000255182, ENSG00000255198, ENSG00000255234, ENSG00000255236, ENSG00000255254, ENSG00000255292, ENSG00000255326, ENSG00000255339, ENSG00000255400, ENSG00000255432, ENSG00000255439, ENSG00000255508, ENSG00000255513, ENSG00000255517,
ENSG00000255568, ENSG00000255663, ENSG00000255835, ENSG00000255872, ENSG00000255921, ENSG00000255958, ENSG00000255966, ENSG00000255992, ENSG00000256028, ENSG00000256030, ENSG00000256073, ENSG00000256100, ENSG00000256206, ENSG00000256377, ENSG00000256407, ENSG00000256500, ENSG00000256514, ENSG00000256591, ENSG00000256594, ENSG00000256632, ENSG00000256646, ENSG00000256825, ENSG00000256861, ENSG00000256925, ENSG00000256950,
ENSG00000256966, ENSG00000257052, ENSG00000257114, ENSG00000257135, ENSG00000257155, ENSG00000257252, ENSG00000257303, ENSG00000257327, ENSG00000257341, ENSG00000257355, ENSG00000257433, ENSG00000257512, ENSG00000257622, ENSG00000257800, ENSG00000257839, ENSG00000257878, ENSG00000257921, ENSG00000258017, ENSG00000258082, ENSG00000258101, ENSG00000258186, ENSG00000258230, ENSG00000258285, ENSG00000258311, ENSG00000258325,
ENSG00000258384, ENSG00000258404, ENSG00000258446, ENSG00000258457, ENSG00000258465, ENSG00000258474, ENSG00000258504, ENSG00000258529, ENSG00000258539, ENSG00000258568, ENSG00000258591, ENSG00000258633, ENSG00000258653, ENSG00000258655, ENSG00000258665, ENSG00000258674, ENSG00000258677, ENSG00000258704, ENSG00000258728, ENSG00000258777, ENSG00000258881, ENSG00000258887, ENSG00000258924, ENSG00000258955, ENSG00000258957,
ENSG00000258982, ENSG00000258999, ENSG00000259003, ENSG00000259053, ENSG00000259059, ENSG00000259060, ENSG00000259066, ENSG00000259080, ENSG00000259088, ENSG00000259132, ENSG00000259215, ENSG00000259235, ENSG00000259251, ENSG00000259275, ENSG00000259316, ENSG00000259319, ENSG00000259347, ENSG00000259349, ENSG00000259380, ENSG00000259424, ENSG00000259425, ENSG00000259467, ENSG00000259522, ENSG00000259577, ENSG00000259579,
ENSG00000259595, ENSG00000259641, ENSG00000259685, ENSG00000259687, ENSG00000259717, ENSG00000259784, ENSG00000259788, ENSG00000259826, ENSG00000259827, ENSG00000259843, ENSG00000259867, ENSG00000259900, ENSG00000259910, ENSG00000259943, ENSG00000259984, ENSG00000260000, ENSG00000260007, ENSG00000260018, ENSG00000260081, ENSG00000260093, ENSG00000260101, ENSG00000260148, ENSG00000260156, ENSG00000260170, ENSG00000260209,
ENSG00000260213, ENSG00000260219, ENSG00000260233, ENSG00000260249, ENSG00000260274, ENSG00000260281, ENSG00000260282, ENSG00000260285, ENSG00000260328, ENSG00000260338, ENSG00000260342, ENSG00000260352, ENSG00000260375, ENSG00000260403, ENSG00000260404, ENSG00000260430, ENSG00000260475, ENSG00000260493, ENSG00000260498, ENSG00000260519, ENSG00000260526, ENSG00000260565, ENSG00000260572, ENSG00000260608, ENSG00000260657,
ENSG00000260669, ENSG00000260702, ENSG00000260714, ENSG00000260729, ENSG00000260735, ENSG00000260742, ENSG00000260774, ENSG00000260778, ENSG00000260806, ENSG00000260851, ENSG00000260874, ENSG00000260899, ENSG00000260927, ENSG00000260992, ENSG00000261002, ENSG00000261029, ENSG00000261054, ENSG00000261067, ENSG00000261071, ENSG00000261130, ENSG00000261147, ENSG00000261202, ENSG00000261242, ENSG00000261303, ENSG00000261348,
ENSG00000261349, ENSG00000261423, ENSG00000261427, ENSG00000261431, ENSG00000261439, ENSG00000261459, ENSG00000261485, ENSG00000261514, ENSG00000261553, ENSG00000261575, ENSG00000261595, ENSG00000261645, ENSG00000261717, ENSG00000261884, ENSG00000262001, ENSG00000262099, ENSG00000262294, ENSG00000262304, ENSG00000262481, ENSG00000262583, ENSG00000262587, ENSG00000262660, ENSG00000262708, ENSG00000262728, ENSG00000262772,
ENSG00000262801, ENSG00000262879, ENSG00000263020, ENSG00000263063, ENSG00000263212, ENSG00000263293, ENSG00000263370, ENSG00000263627, ENSG00000263809, ENSG00000263884, ENSG00000263934, ENSG00000263963, ENSG00000264057, ENSG00000264187, ENSG00000264300, ENSG00000264488, ENSG00000264538, ENSG00000264575, ENSG00000264630, ENSG00000264668, ENSG00000264772, ENSG00000264920, ENSG00000265008, ENSG00000265342, ENSG00000265758,
ENSG00000265888, ENSG00000266202, ENSG00000266473, ENSG00000266575, ENSG00000266673, ENSG00000266913, ENSG00000266929, ENSG00000266969, ENSG00000267001, ENSG00000267002, ENSG00000267036, ENSG00000267110, ENSG00000267121, ENSG00000267140, ENSG00000267144, ENSG00000267165, ENSG00000267173, ENSG00000267174, ENSG00000267179, ENSG00000267191, ENSG00000267228, ENSG00000267239, ENSG00000267261, ENSG00000267278, ENSG00000267280,
ENSG00000267282, ENSG00000267314, ENSG00000267334, ENSG00000267340, ENSG00000267360, ENSG00000267375, ENSG00000267385, ENSG00000267395, ENSG00000267416, ENSG00000267422, ENSG00000267446, ENSG00000267475, ENSG00000267477, ENSG00000267518, ENSG00000267519, ENSG00000267530, ENSG00000267552, ENSG00000267582, ENSG00000267598, ENSG00000267662, ENSG00000267676, ENSG00000267699, ENSG00000267740, ENSG00000267750, ENSG00000267751,
ENSG00000267827, ENSG00000267852, ENSG00000267858, ENSG00000267952, ENSG00000268061, ENSG00000268107, ENSG00000268163, ENSG00000268173, ENSG00000268186, ENSG00000268230, ENSG00000268266, ENSG00000268364, ENSG00000268400, ENSG00000268643, ENSG00000268744, ENSG00000268750, ENSG00000268790, ENSG00000268858, ENSG00000268870, ENSG00000269026, ENSG00000269038, ENSG00000269054, ENSG00000269107, ENSG00000269139, ENSG00000269303,
ENSG00000269307, ENSG00000269352, ENSG00000269403, ENSG00000269476, ENSG00000269533, ENSG00000269590, ENSG00000269646, ENSG00000269749, ENSG00000269859, ENSG00000269921, ENSG00000269961, ENSG00000270024, ENSG00000270069, ENSG00000270136, ENSG00000270177, ENSG00000270209, ENSG00000270269, ENSG00000270299, ENSG00000270316, ENSG00000270324, ENSG00000270332, ENSG00000270344, ENSG00000270419, ENSG00000270504, ENSG00000270562,
ENSG00000270604, ENSG00000270607, ENSG00000270612, ENSG00000270673, ENSG00000270705, ENSG00000270761, ENSG00000270876, ENSG00000271040, ENSG00000271099, ENSG00000271200, ENSG00000271335, ENSG00000271361, ENSG00000271380, ENSG00000271443, ENSG00000271538, ENSG00000271616, ENSG00000271714, ENSG00000271727, ENSG00000271741, ENSG00000271784, ENSG00000271849, ENSG00000271853, ENSG00000271855, ENSG00000271888, ENSG00000271918,
ENSG00000271938, ENSG00000271980, ENSG00000271991, ENSG00000272081, ENSG00000272086, ENSG00000272104, ENSG00000272145, ENSG00000272146, ENSG00000272162, ENSG00000272172, ENSG00000272192, ENSG00000272195, ENSG00000272259, ENSG00000272269, ENSG00000272273, ENSG00000272277, ENSG00000272384, ENSG00000272410, ENSG00000272438, ENSG00000272459, ENSG00000272502, ENSG00000272523, ENSG00000272524, ENSG00000272525, ENSG00000272556,
ENSG00000272562, ENSG00000272617, ENSG00000272645, ENSG00000272647, ENSG00000272657, ENSG00000272662, ENSG00000272663, ENSG00000272677, ENSG00000272679, ENSG00000272692, ENSG00000272693, ENSG00000272710, ENSG00000272721, ENSG00000272734, ENSG00000272741, ENSG00000272752, ENSG00000272762, ENSG00000272772, ENSG00000272822, ENSG00000272853, ENSG00000272869, ENSG00000272888, ENSG00000272896, ENSG00000272916, ENSG00000272931,
ENSG00000272933, ENSG00000272967, ENSG00000272969, ENSG00000272994, ENSG00000273004, ENSG00000273015, ENSG00000273025, ENSG00000273047, ENSG00000273049, ENSG00000273062, ENSG00000273084, ENSG00000273129, ENSG00000273155, ENSG00000273171, ENSG00000273179, ENSG00000273184, ENSG00000273189, ENSG00000273217, ENSG00000273249, ENSG00000273259, ENSG00000273269, ENSG00000273270, ENSG00000273272, ENSG00000273331, ENSG00000273340,
ENSG00000273341, ENSG00000273345, ENSG00000273432, ENSG00000273472, ENSG00000273571, ENSG00000273596, ENSG00000273654, ENSG00000273724, ENSG00000273734, ENSG00000273904, ENSG00000273998, ENSG00000274086, ENSG00000274259, ENSG00000274269, ENSG00000274310, ENSG00000274322, ENSG00000274430, ENSG00000274491, ENSG00000274605, ENSG00000274760, ENSG00000274874, ENSG00000274915, ENSG00000274922, ENSG00000275069, ENSG00000275198,
ENSG00000275294, ENSG00000275372, ENSG00000275395, ENSG00000275406, ENSG00000275437, ENSG00000275559, ENSG00000275613, ENSG00000275646, ENSG00000275674, ENSG00000275693, ENSG00000276087, ENSG00000276089, ENSG00000276116, ENSG00000276302, ENSG00000276386, ENSG00000276470, ENSG00000276718, ENSG00000276784, ENSG00000276805, ENSG00000276958, ENSG00000276991, ENSG00000277072, ENSG00000277108, ENSG00000277142, ENSG00000277269,
ENSG00000277324, ENSG00000277460, ENSG00000277511, ENSG00000277524, ENSG00000277599, ENSG00000277602, ENSG00000277782, ENSG00000277830, ENSG00000277967, ENSG00000278013, ENSG00000278050, ENSG00000278077, ENSG00000278144, ENSG00000278200, ENSG00000278324, ENSG00000278400, ENSG00000278419, ENSG00000278952, ENSG00000279029, ENSG00000279048, ENSG00000279068, ENSG00000279086, ENSG00000279093, ENSG00000279114, ENSG00000279140,
ENSG00000279164, ENSG00000279212, ENSG00000279227, ENSG00000279257, ENSG00000279259, ENSG00000279283, ENSG00000279306, ENSG00000279320, ENSG00000279362, ENSG00000279369, ENSG00000279407, ENSG00000279430, ENSG00000279446, ENSG00000279488, ENSG00000279491, ENSG00000279539, ENSG00000279584, ENSG00000279591, ENSG00000279613, ENSG00000279641, ENSG00000279660, ENSG00000279663, ENSG00000279689, ENSG00000279691, ENSG00000279692
